positive regulation of optic nerve formation (GO:2000597)
Mus musculus, miEAA, GO Annotations indirect mature

microRNAs (8):
- mmu-miR-1962
- mmu-miR-879-5p
- mmu-miR-335-3p
- mmu-miR-129-5p
- mmu-miR-3470a
- mmu-miR-485-5p
- mmu-miR-760-3p
- mmu-miR-344g-3p
